episodic kinesigenic dyskinesia 3
Homo sapiens, Alliance of Genome Resources disease annotations

A dystonia characterized by dystonia, chorea, athetosis, and other hyperkinetic movements that has material basis in heterozygous mutation in the TMEM151A gene on chromosome 11q13.

Identifier: DOID:0060944
Synonyms: EKD3; TMEM151A-RELATED CONDITION
Parent terms: is a autosomal dominant disease; is a dystonia
Evidence codes: IAGP association of genotype and phenotype

Associated genes (1):
- TMEM151A (transmembrane protein 151A): implicated, IAGP
